Organism: Homo sapiens
Source: DGIdb

Targets (14):
- GMNN (geminin DNA replication inhibitor): DTC
- POLI (DNA polymerase iota): DTC
- APOBEC3G (apolipoprotein B mRNA editing enzyme catalytic subunit 3G): DTC
- VDR (vitamin D receptor): DTC
- WEE1 (WEE1 G2 checkpoint kinase): DTC
- XBP1 (X-box binding protein 1): DTC
- ESR1 (estrogen receptor 1): DTC
- CCNB1 (cyclin B1): DTC
- IDH1 (isocitrate dehydrogenase (NADP(+)) 1): DTC
- ATAD5 (ATPase family AAA domain containing 5): DTC
- MAPT (microtubule associated protein tau): DTC
- EHMT2 (euchromatic histone lysine methyltransferase 2): DTC
- SMAD3 (SMAD family member 3): DTC
- ATXN2 (ataxin 2): DTC

Compound: PROTOAPIGENONE
